Organism: Mus musculus
Source: miEAA, miRWalk GO mature

microRNAs (10):
mmu-miR-136-5p, mmu-miR-181a-5p, mmu-miR-1a-3p, mmu-miR-223-3p, mmu-miR-297a-5p, mmu-miR-324-3p, mmu-miR-340-5p, mmu-miR-425-5p, mmu-miR-7b-5p, mmu-miR-9-5p

microRNA set: GO0042113 b cell activation
